Gene set: sema7a
Organism: Homo sapiens
Source: Harmonizome dataset GeneRIF Biological Term Annotations
Set type: biological term
Association: gene-biological term associations from literature-supported statements describing functions of genes
Measurement: association by literature curation
semaphorin 7A, GPI membrane anchor (John Milton Hagen blood group). The protein encoded by this gene binds to cell surfaces through a glycosylphosphatidylinositol (GPI) linkage. The encoded glycoprotein is found on activated lymphocytes and erythrocytes. This protein may be involved in immunomodulatory and neuronal processes. Defects in this gene can result in loss of bone mineral density (BMD). Three transcript variants encoding different isoforms have been found for this gene.[provided by RefSeq, Mar 2009] (NCBI Entrez Gene Database, 8482)

Genes (7):
- CXCL8 (C-X-C motif chemokine ligand 8)
- SEMA3A (semaphorin 3A)
- ITGB1 (integrin subunit beta 1)
- CASP9 (caspase 9)
- CD34 (CD34 molecule)
- SEMA7A (semaphorin 7A (JohnMiltonHagen blood group))
- PLXNC1 (plexin C1)
